Phenotype: decreased cingulate cortex size
Species: Mus musculus
Database: Mouse Genome Informatics, Mammalian Phenotype annotations of single-gene genotypes
Description: reduced size of the thick belt of cortex encircling the corpus callosum that responsible for producing emotional responses to physical sensations of pain and for cognitive control
Identifier: MP:0012474
Synonyms: reduced cingulate cortex size
Parent terms: is a abnormal cingulate cortex morphology

Genes whose perturbation gives this phenotype (2):
- Trappc9 (trafficking protein particle complex 9): Trappc9<tm1a(EUCOMM)Wtsi>/Trappc9<tm1a(EUCOMM)Wtsi> PMID:32877400
- Eml1 (echinoderm microtubule associated protein like 1): Eml1<tm1.2Ics>/Eml1<tm1.2Ics> PMID:31173351
